Organism: Homo sapiens
Source: Enrichr library Rare Diseases GeneRIF ARCHS4 Predictions
Set type: genes associated with a disease
Resource: https://www.ncbi.nlm.nih.gov/gene/about-generif

Genes (200):
ABCC1, ACTN1, ACVRL1, ADAM9, ADAMTS2, ADGRA2, ADM, ANO6, ANXA5, ARHGAP31, ARHGEF17, ATP13A3, BCAR1, BGN, BMP1, C1R, CALD1, CALU, CAPN2, CAV1, CAVIN1, CCDC80, CCN2, CD151, CD248,
CD81, CD93, CDC42BPB, CDH5, CHPF2, CKAP4, CLIC4, CNOT12, COL12A1, COL16A1, COL18A1, COL1A2, COL4A2, COL5A1, COL5A2, COL6A1, COL6A2, COL6A3, CRIM1, CTHRC1, CYB5R3, DAB2, DDR2, DOCK6, DRAM1,
DSE, ECE1, EFEMP1, EFEMP2, EHD2, EHD4, EMILIN1, EMP1, ENG, EPAS1, EVC, EXT1, FAM20C, FBLIM1, FBLN2, FBN1, FKBP10, FKBP9, FLNA, FN1, FNDC3B, FOSL2, FRMD6, FSTL1, GAS6,
GASK1B, GNG12, GNS, H6PD, HDLBP, HEG1, HSPG2, HTRA1, ICAM1, IER3, IGFBP4, IGFBP7, IL6ST, INF2, ITGA5, ITGAV, ITGB1, ITGB5, ITPRIPL2, JCAD, KANK2, KIRREL1, LAMA4, LAMB1, LAMB2,
LAMC1, LAMP1, LASP1, LATS2, LGALS1, LMNA, LOX, LOXL2, LRP1, LRP10, LRRC32, LTBP1, LTBP2, MAPKAPK2, MCAM, MGAT1, MMP14, MMP2, MRC2, MVP, MXRA8, MYH9, MYL9, MYO1C, MYOF,
NAGLU, NDST1, NECTIN2, NFE2L1, NIBAN2, NID1, NRP1, NTN4, NUCB1, OSMR, PALM2AKAP2, PARVA, PDCD1LG2, PDGFB, PDGFRB, PFKFB3, PLAUR, PLOD1, PLXND1, PTX3, PVR, PXDC1, PXDN, RAB11FIP5, RCN3,
RHOC, ROBO4, RPS6KA2, RRAS, RRBP1, SASH1, SBNO2, SDF4, SEC61A1, SELENON, SERPINH1, SH3PXD2A, SH3PXD2B, SHC1, SLC12A4, SLC39A13, SLC39A7, SMTN, SNX33, SNX9, SPARC, SPHK1, SPSB1, SRC, SRPX2,
TAGLN, TAOK2, TBC1D2B, TGFBI, TGFBR2, THBS1, TIE1, TIMP2, TLN1, TMBIM1, TNIP1, TNS2, TNS3, TPM4, TRAM2, TRIP10, TSPAN4, TSPAN9, TTYH3, TUBB6, VASN, VEGFC, VWF, WDR1, ZDHHC5

Set: Intracranial arteriovenous malformation
